Disease: multifocal pattern dystrophy simulating fundus flavimaculatus
Species: Homo sapiens
Database: GenCC gene-disease validity submissions
Identifier: MONDO:0020382

Genes (1):
- PRPH2 (peripherin 2): supportive (autosomal dominant, Orphanet) PMID:17504850
